Organism: Homo sapiens
Source: Enrichr library Rummagene signatures
Set type: gene sets mined from supplementary tables of open-access papers
Resource: https://rummagene.com/

Labelled down (19):
- TGFB2 (transforming growth factor beta 2)
- AKR1B1 (aldo-keto reductase family 1 member B)
- UBE2S (ubiquitin conjugating enzyme E2 S)
- RAB6D (RAB6D, member RAS oncogene family)
- HNRNPDL (heterogeneous nuclear ribonucleoprotein D like)
- SFT2D1 (SFT2 domain containing 1)
- DHX15 (DEAH-box helicase 15)
- STRAP (serine/threonine kinase receptor associated protein)
- GOLGB1 (golgin B1)
- CD36 (CD36 molecule (CD36 blood group))
- RAB6A (RAB6A, member RAS oncogene family)
- PSMA2 (proteasome 20S subunit alpha 2)
- EIF4G2 (eukaryotic translation initiation factor 4 gamma 2)
- HSPA4 (heat shock protein family A (Hsp70) member 4)
- RAB6C (RAB6C, member RAS oncogene family)
- EIF2A (eukaryotic translation initiation factor 2A)
- GMNN (geminin DNA replication inhibitor)
- HSPB3 (heat shock protein family B (small) member 3)
- FLNC (filamin C)

Set: PMC3102668-pone.0019774.s020.xls-LT4 Vs LT3-down Regulation-Human Gene
Study: PMC3102668
